Organism: Homo sapiens
Source: LncTarD

Positively regulated targets (1):
- MNX1-AS1 (MNX1 antisense RNA 1): Gastric cancer, transcriptional regulation, cancer progression(+);cell proliferation(+);cell migration(+);cell invasion(+); PMID 31924214

Regulator (lncRNA or gene): TEAD4 (TEA domain transcription factor 4)
